CAMRELIZUMAB
Homo sapiens, DGIdb

Targets (4):
- KEAP1 (kelch like ECH associated protein 1): JAX-CKB
- PDCD1 (programmed cell death 1): inhibitor; ChEMBL, TTD
- CD274 (CD274 molecule): JAX-CKB
- STK11 (serine/threonine kinase 11): JAX-CKB
